# congenital stationary night blindness

Organism: Homo sapiens
Source: Rat Genome Database disease ontology annotations
Evidence codes: EXP inferred from experiment; IAGP association of genotype and phenotype; ISO sequence orthology

A hereditary night blindness that is characterized by hemeralopia with a moderate loss of visual acuity and caused by defective photoreceptor-to-bipolar cell signaling with common ERG findings of reduced or absent b-waves and generally normal a-waves.

Genes annotated directly (19):
- TRPV3 (transient receptor potential cation channel subfamily V member 3): IAGP PMID:19878917
- CACNA1F (calcium voltage-gated channel subunit alpha1 F): EXP from CTD; IAGP from ClinVar; IAGP from ClinVar PMID:10900517; 5 more
- FLVCR1 (FLVCR choline and heme transporter 1): IAGP from ClinVar PMID:25741868
- USH2A (usherin): IAGP from ClinVar PMID:10729113; IAGP from ClinVar PMID:28492532
- NLRP9 (NLR family pyrin domain containing 9): IAGP from ClinVar PMID:25741868
- CABP4 (calcium binding protein 4): IAGP from ClinVar PMID:25741868
- NYX (nyctalopin): EXP from CTD; IAGP from ClinVar; IAGP from ClinVar PMID:25307992
- GRM6 (glutamate metabotropic receptor 6): EXP from CTD; IAGP from ClinVar PMID:15781871; IAGP from ClinVar PMID:16249515; 2 more
- RLBP1 (retinaldehyde binding protein 1): IAGP from ClinVar PMID:25741868
- ABCA4 (ATP binding cassette subfamily A member 4): IAGP from ClinVar; IAGP from ClinVar PMID:12515255
- PDE6B (phosphodiesterase 6B): EXP from CTD PMID:8075643; IAGP from ClinVar PMID:28492532
- SAG (S-antigen visual arrestin): EXP from CTD PMID:7670478
- GPR179 (G protein-coupled receptor 179): EXP from CTD; IAGP from ClinVar PMID:22325361; IAGP from ClinVar PMID:24033266
- GRK1 (G protein-coupled receptor kinase 1): IAGP from ClinVar PMID:30718709
- TRPM1 (transient receptor potential cation channel subfamily M member 1): EXP from CTD; IAGP from ClinVar; IAGP from ClinVar PMID:17576681; 3 more
- WDR19 (WD repeat domain 19): IAGP from ClinVar PMID:23683095
- RPGR (retinitis pigmentosa GTPase regulator): IAGP from ClinVar
- RPE65 (retinoid isomerohydrolase RPE65): IAGP from ClinVar PMID:18539930
- RHO (rhodopsin): EXP from CTD PMID:8358437

Genes annotated directly: EXP from CTD (4):
GNAT1, LRIT3, SLC24A1, GNB3

Further genes annotated to more specific terms (3):
CEP78, GUCY2D, RIMS2

Identifier: DOID:0050534
Synonyms: congenital essential nyctalopia; congenital stationary night blindness, type 1; hemeralopia-myopia
Parent terms: is a physical disorder; is a myopia; is a hereditary night blindness
Child terms with annotated genes: Oguchi disease-1 (1); Oguchi disease-2 (2); congenital stationary night blindness 1G (1); congenital stationary night blindness autosomal dominant 3 (1); congenital stationary night blindness autosomal dominant 1 (1); congenital stationary night blindness autosomal dominant 2 (2); congenital stationary night blindness 1F (1); congenital stationary night blindness 1B (2); congenital stationary night blindness 1H (1); congenital stationary night blindness 1C (5); congenital stationary night blindness 1D (1); congenital stationary night blindness 1E (1); congenital stationary night blindness 1A (1); congenital stationary night blindness 2A (1); Congenital Stationary Night Blindness 2B (2); Congenital Stationary Night Blindness 1I (1)
